Charcot-Marie-Tooth disease axonal type 2P
Xenopus laevis, Alliance of Genome Resources disease annotations

A Charcot-Marie-Tooth disease type 2 that has material basis in homozygous or heterozygous mutation in the LRSAM1 gene on chromosome 9q33.

Identifier: DOID:0110169
Synonyms: Charcot-Marie-Tooth disease, type 2G; Charcot-Marie-Tooth disease, type 2P; Charcot-Marie-Tooth neuropathy, type 2G; Charcot-Marie-Tooth neuropathy, type 2P; CMT 2G; CMT2G
Parent terms: is a Charcot-Marie-Tooth disease type 2; is a autosomal dominant disease; is a autosomal recessive disease
Evidence codes: IEA electronic annotation

Associated genes (2):
- lrsam1.S (leucine rich repeat and sterile alpha motif containing 1 S homeolog): implicated via orthology, IEA based on LRSAM1 (Hsa)
- lrsam1.L (leucine rich repeat and sterile alpha motif containing 1 L homeolog): implicated via orthology, IEA based on LRSAM1 (Hsa)
